# PD092578

Organism: Homo sapiens
Source: Probes & Drugs

Targets (4):
- ADRA1B (adrenoceptor alpha 1B): biochemical pActivity 6.98
- DRD2 (dopamine receptor D2): biochemical pActivity 8.14
- ADRA1D (adrenoceptor alpha 1D): biochemical pActivity 7.68
- ADRA1A (adrenoceptor alpha 1A): biochemical pActivity 7.78
